Organism: Mus musculus
Source: miEAA, miRTarBase mature

microRNAs (1):
mmu-miR-335-3p

microRNA set: Kcnf1
